microRNA set: activation of adenylate cyclase activity (GO:0007190)
Species: Homo sapiens
Database: miEAA, GO Annotations indirect mature

microRNAs (195):
hsa-miR-1-3p, hsa-miR-103a-3p, hsa-miR-106a-3p, hsa-miR-107, hsa-miR-1208, hsa-miR-124-3p, hsa-miR-1247-5p, hsa-miR-125a-5p, hsa-miR-125b-5p, hsa-miR-1265, hsa-miR-1277-5p, hsa-miR-128-3p, hsa-miR-1284, hsa-miR-1305, hsa-miR-130a-5p, hsa-miR-132-3p, hsa-miR-1323, hsa-miR-141-5p, hsa-miR-148b-3p, hsa-miR-15a-5p, hsa-miR-15b-5p, hsa-miR-16-5p, hsa-miR-17-5p, hsa-miR-186-3p, hsa-miR-186-5p,
hsa-miR-188-5p, hsa-miR-190a-3p, hsa-miR-195-5p, hsa-miR-1976, hsa-miR-19a-3p, hsa-miR-19b-3p, hsa-miR-200c-3p, hsa-miR-203a-3p, hsa-miR-204-5p, hsa-miR-211-5p, hsa-miR-2113, hsa-miR-216a-3p, hsa-miR-216b-3p, hsa-miR-218-5p, hsa-miR-221-5p, hsa-miR-222-5p, hsa-miR-224-5p, hsa-miR-23a-3p, hsa-miR-23b-3p, hsa-miR-23c, hsa-miR-27a-3p, hsa-miR-27b-3p, hsa-miR-297, hsa-miR-29a-3p, hsa-miR-30a-3p,
hsa-miR-30d-3p, hsa-miR-30e-3p, hsa-miR-3124-3p, hsa-miR-3134, hsa-miR-3157-5p, hsa-miR-3171, hsa-miR-3183, hsa-miR-323a-3p, hsa-miR-324-5p, hsa-miR-329-3p, hsa-miR-335-3p, hsa-miR-335-5p, hsa-miR-362-3p, hsa-miR-3657, hsa-miR-3667-3p, hsa-miR-3681-3p, hsa-miR-3682-5p, hsa-miR-3690, hsa-miR-3714, hsa-miR-377-3p, hsa-miR-382-5p, hsa-miR-3909, hsa-miR-3910, hsa-miR-3919, hsa-miR-3934-5p,
hsa-miR-421, hsa-miR-424-5p, hsa-miR-4254, hsa-miR-4287, hsa-miR-4291, hsa-miR-4292, hsa-miR-4308, hsa-miR-431-5p, hsa-miR-4310, hsa-miR-4330, hsa-miR-4424, hsa-miR-4433b-5p, hsa-miR-4436b-5p, hsa-miR-4469, hsa-miR-450b-5p, hsa-miR-452-3p, hsa-miR-452-5p, hsa-miR-4534, hsa-miR-4646-3p, hsa-miR-4660, hsa-miR-4668-3p, hsa-miR-4669, hsa-miR-4676-3p, hsa-miR-4685-3p, hsa-miR-4688,
hsa-miR-4693-3p, hsa-miR-4695-3p, hsa-miR-4698, hsa-miR-4707-3p, hsa-miR-4723-3p, hsa-miR-4735-5p, hsa-miR-4755-5p, hsa-miR-4756-3p, hsa-miR-4760-3p, hsa-miR-4778-3p, hsa-miR-4780, hsa-miR-4799-5p, hsa-miR-4803, hsa-miR-484, hsa-miR-486-3p, hsa-miR-497-5p, hsa-miR-5003-3p, hsa-miR-5006-3p, hsa-miR-5010-3p, hsa-miR-5011-5p, hsa-miR-504-5p, hsa-miR-506-3p, hsa-miR-5088-3p, hsa-miR-511-3p, hsa-miR-513a-3p,
hsa-miR-513a-5p, hsa-miR-520a-5p, hsa-miR-520f-5p, hsa-miR-525-5p, hsa-miR-545-5p, hsa-miR-548aj-5p, hsa-miR-548c-3p, hsa-miR-548e-5p, hsa-miR-548f-5p, hsa-miR-548g-5p, hsa-miR-548o-3p, hsa-miR-548p, hsa-miR-548x-5p, hsa-miR-552-3p, hsa-miR-567, hsa-miR-574-5p, hsa-miR-605-5p, hsa-miR-607, hsa-miR-6074, hsa-miR-6077, hsa-miR-6083, hsa-miR-6085, hsa-miR-6165, hsa-miR-623, hsa-miR-6504-3p,
hsa-miR-6509-3p, hsa-miR-651-3p, hsa-miR-6516-3p, hsa-miR-654-3p, hsa-miR-6734-3p, hsa-miR-6736-3p, hsa-miR-6743-5p, hsa-miR-6769b-3p, hsa-miR-6777-3p, hsa-miR-6780a-3p, hsa-miR-6780b-3p, hsa-miR-6789-5p, hsa-miR-6791-5p, hsa-miR-6798-3p, hsa-miR-6807-5p, hsa-miR-6813-5p, hsa-miR-6826-3p, hsa-miR-6832-3p, hsa-miR-6838-5p, hsa-miR-6850-3p, hsa-miR-6852-3p, hsa-miR-6866-3p, hsa-miR-6867-3p, hsa-miR-6867-5p, hsa-miR-6868-3p,
hsa-miR-6868-5p, hsa-miR-6872-3p, hsa-miR-6881-3p, hsa-miR-7-1-3p, hsa-miR-7-5p, hsa-miR-7111-3p, hsa-miR-7113-3p, hsa-miR-7151-3p, hsa-miR-7157-5p, hsa-miR-8063, hsa-miR-8066, hsa-miR-8073, hsa-miR-8082, hsa-miR-8485, hsa-miR-885-3p, hsa-miR-892c-3p, hsa-miR-93-5p, hsa-miR-944, hsa-miR-98-5p, hsa-miR-99a-5p
